Organism: Sus scrofa
Source: Gene Ontology annotations
Aspect: molecular function
Evidence codes: IBA biological aspect of ancestor; IEA electronic annotation

Genes annotated directly (1):
- ACKR1: enables, IBA

Genes annotated directly: enables, IEA (18):
CCR7, GPR35, CCR4, ACKR4, CCR6, CXCR3, CCR8, CCR2, ACKR2, CXCR4, CCR3, CXCR6, CCR1, XCR1, CCR10, CCRL2, CCR5, CCR9

Further genes annotated to more specific terms (10):
A0A5G2QVF6, ACKR3, BDKRB2, CX3CR1, CXCR5, GPR25, GPR75, LOC100124654, LOC100515345, MAS1

GO term: chemokine receptor activity
Combining with a chemokine, and transmitting the signal from one side of the membrane to the other to initiate a change in cell activity. Chemokines are a family of small chemotactic cytokines; their name is derived from their ability to induce directed chemotaxis in nearby responsive cells. All chemokines possess a number of conserved cysteine residues involved in intramolecular disulfide bond formation. Some chemokines are considered pro-inflammatory and can be induced during an immune response to recruit cells of the immune system to a site of infection, while others are considered homeostatic and are involved in controlling the migration of cells during normal processes of tissue maintenance or development. Chemokines are found in all vertebrates, some viruses and some bacteria.
Identifier: GO:0004950
Parent terms: is a G protein-coupled chemoattractant receptor activity; is a cytokine receptor activity
Child terms with annotated genes: C-C chemokine receptor activity (25); C-X-C chemokine receptor activity (9); C-X3-C chemokine receptor activity (1)
